TPRKB
Homo sapiens, miEAA, miRTarBase mature

microRNAs (9):
hsa-miR-155-5p, hsa-miR-26b-5p, hsa-miR-4482-3p, hsa-miR-5003-3p, hsa-miR-5700, hsa-miR-627-3p, hsa-miR-7159-3p, hsa-miR-873-5p, hsa-miR-877-3p
